Beta1 adrenergic receptor signaling pathway
Homo sapiens, Harmonizome dataset PANTHER Pathways

Link: http://www.pantherdb.org/pathway/pathDetail.do?clsAccession=P04377
Set type: pathway
Association: protein-pathway associations from curated pathways
Measurement: association by literature curation

Genes (17):
VAMP8 STX3 PRKAR2B VAMP3 ADCY7 PRKACB ADCY2 PRKACG SNAP29 VAMP2 SNAP25 ADRB1 PRKX PRKAR2A VAMP1 SNAP23 PRKACA
